Organism: Homo sapiens
Source: UniBind robust binding sites (part 5 of 6)
Method: ChIP-seq peaks with a well-placed motif match, within 1000 bases of a transcription start site; from most of the collection's experiments

Genes with a site, most supported first, continued:
AC005261.2, ZNF550, ENSG00000268750, ZNF587B, ZNF256, ZNF8-ERVK3-1, ZNF8-DT, ZNF8, ZSCAN22, LOC105372480, SH3YL1, ACP1, AC116609.2, SNTG2, SNTG2-AS1, ENSG00000290112, ENSG00000236008, ASAP2, IAH1, LOC105373418, NOL10, RN7SL832P, ENSG00000239899, LOC100506474, NBAS,
LAPTM4A, AC023137.1, RPS13P4, RNU6-936P, DTNB, ENSG00000217643, ASXL2, SLC5A6, ATRAID, EIF2B4, SNX17, ZNF513, FNDC4, MRPL33, LBH, EHD3, NDUFAF7, CEBPZ, PRKD3, RMDN2, LINC02613, AC013480.1, EML4-AS1, AC010883.3, THADA,
DYNC2LI1, CRIPT, PIGF, EPCAM, MSH2, STON1-GTF2A1L, STON1, PSME4, ENSG00000289065, ENSG00000227799, BCL11A, ENSG00000212978, DEMA1, B3GNT2, MDH1, WDPCP, VPS54, PELI1, MEIS1, ENSG00000226819, ENSG00000232046, CNRIP1, ANTXR1, GFPT1, ANXA4,
SMANTIS, MXD1, TIA1, PCYOX1, ATP6V1B1-AS1, SPR, SFXN5, WDR54, ENSG00000159239, C2orf81, INO80B, INO80B-WBP1, MOGS, AC005041.5, GCFC2, AC005034.6, AC022210.2, LINC01964, ST3GAL5, ENSG00000232504, REEP1, RMND5A, RNF103-CHMP3, ENSG00000266931, ANAPC1P2,
AC092651.3, RNU2-63P, LOC105374852, IGKV6D-41, ITPRIPL1, CNNM4, CNNM3, ENSG00000289135, ANKRD23, MGAT4A, MITD1, MRPL30, TXNDC9, EIF5B, NPAS2, ENSG00000234177, ENSG00000233639, MRPS9, MRPS9-AS2, SULT1C2, SH3RF3, ENSG00000259863, BUB1, LOC105373554, ANAPC1,
ZNG1B, MIR1302-3, ENSG00000287165, WASH2P, STEAP3, AC023347.1, ENSG00000290113, BIN1, CYP27C1, AC068282.2, SFT2D3, VMA22, IMP4, PTPN18, SMIM39, MGAT5, ZEB2, ORC4, MBD5, EPC2, LYPD6, CACNB4, AC079790.1, RPRM, UPP2,
BAZ2B-AS1, BAZ2B, GCA, FIGN, GRB14, COBLL1, AC019197.1, CSRNP3, STK39, PPIG, ERICH2, ENSG00000234350, AC007405.2, SLC25A12, ENSG00000288958, RAPGEF4, WIPF1, CHN1, HOXD3, MTX2, LINC01116, LINC01117, AC074286.1, SESTD1, CERKL,
FAM171B, OSGEPL1, OSGEPL1-AS1, PMS1, ORMDL1, SLC39A10, SPATS2L, NIF3L1, PPIL3, ENSG00000289490, AC080075.1, NRP2, ZDBF2, KLF7, MIR7845, CREB1, ENSG00000223725, LANCL1, AC092844.1, PECR, TMEM169, RPL37A, RPL37A-DT, IGFBP2, TNS1-AS1,
MIR3131, STK16, GLB1L, TUBA4A, TUBA4B, MIR153-1, INHA, OBSL1, PAX3, CCDC140, RNF228, AP1S3, WDFY1, ENSG00000286239, RHBDD1, ENSG00000290086, MFF, MFF-DT, CAB39, ITM2C, GPR55, PDE6D, ALPP, ALPG, ECEL1,
NGEF, ATG16L1, DGKD, AC013726.1, ARL4C, AGAP1, KLHL30, HES6, NDUFA10, MIR149, GPC1-AS1, SNED1, AC093585.1, PPP1R7, PASK, THAP4, ATG4B, D2HGDH, AC114730.1, C20orf96, UBOX5, FASTKD5, CENPB, ENSG00000274949, AP5S1,
RASSF2, CHGB, MKKS, SNRPB2, AL034428.1, APMAP, AL035661.2, ABHD12, NINL, ID1, TTLL9, ENSG00000226239, POFUT1, PLAGL2, NOL4L, NOL4L-AS1, COMMD7, ENSG00000285382, CBFA2T2, EDEM2, PROCR, ENSG00000279253, UQCC1, MIR1289-1, SPAG4,
ROMO1, NFS1, RBM39, ENSG00000289872, SCAND1, EPB41L1, CTNNBL1, TTI1, RPRD1B, MAFB, CHD6, L3MBTL1, TOX2, HNF4A-AS1, SERINC3, SDC4, DBNDD2, DNTTIP1, WFDC3, ZSWIM1, NCOA5, CDH22, LINC01523, LINC00494, RNF114,
RIPOR3-AS1, BCAS4, ATP9A, PFDN4, MIMS2, RBM38, GNAS-AS1, ENSG00000274491, ENSG00000275069, ENSG00000225806, MIR1257, PSMA7, SS18L1, RBBP8NL, LOC105372710, GATA5, RPL7P3, BX640514.1, ENSG00000232121, MIR124-3, MIR4326, CHRNA4, KCNQ2, LOC105372725, ARFRP1,
ZGPAT, ENSG00000273154, DNAJC5, RNU1-134P, SAMD10, LKAAEAR1, MYT1, HSPA13, NRIP1, ADAMTS1, LTN1, USP16, AF129075.2, URB1, ENSG00000256073, PAXBP1-AS1, AP000282.1, ENSG00000223799, IL10RB, ENSG00000159216, DOP1B, SIM2, HLCS, HLCS-AS1, KCNJ6,
ENSG00000205622, GET1-SH3BGR, LCA5L, SH3BGR, UMODL1, ABCG1, TFF1, PDE9A, AP001053.1, AGPAT3, ENSG00000236382, SSR4P1, PCBP3, ENSG00000289224, SPATC1L, ENSG00000228404, AP001469.3, MIR648, TMEM191B, UFD1-AS1, C22orf39, SEPT5-GP1BB, ARVCF, ZNF74, KLHL22,
ENSG00000276427, BCRP2, ENSG00000284630, YPEL1, ENSG00000286129, ZNF280B, ENSG00000253234, RSPH14, RAB36, BCR, BCRP8, ZDHHC8BP, ENSG00000227755, ENSG00000224277, ZNF70, GGT5, SNRPD3, GGT1, BCRP3, ENSG00000284233, AL008721.2, MN1, ENSG00000224256, KREMEN1, RHBDD3,
EWSR1, LIF-AS1, LIF, LIF-AS2, SF3A1, CCDC157, OSBP2, ENSG00000285404, ENSG00000275656, SYN3, MCM5, ENSG00000235237, PDXP-DT, PDXP, SLC16A8, BAIAP2L2, TMEM184B, DDX17, TOMM22, ENSG00000228274, SUN2, DNAL4, APOBEC3C, ENSG00000284554, APOBEC3F,
LOC107985563, TAB1, EP300, MIR1281, ZC3H7B, SNU13, C22orf46P, CENPM, NDUFA6, NDUFA6-DT, AL021878.2, SERHL, MCAT, Z82214.1, SAMM50, SHISAL1, CDPF1, ENSG00000289858, TTC38, CELSR1, GRAMD4, CERK, ZBED4, ALG12, CRELD2,
MOV10L1, SELENOO, TUBGCP6, ENSG00000288871, PLXNB2, DENND6B, PPP6R2, SCO2, CHKB, CHKB-DT, ENSG00000144455, ARL8B, CAMK1, PRRT3-AS1, FANCD2, ENSG00000291078, VHL, TAMM41, SYN2, TIMP4, PPARG, RPL32, NUP210, CCDC174, HACL1,
BTD, LINC00690, KCNH8, UBE2E1, RARB, NGLY1, SLC4A7, CMTM7, CMTM6, RPL31P18, GLB1, TMPPE, CLASP2, GOLGA4, GOLGA4-AS1, ACVR2B-AS1, EXOG, GORASP1, TTC21A, SLC25A38, AC104850.2, MYRIP, RPL14, ZNF620, LOC124906232,
HHATL-AS1, HIGD1A, ENSG00000280571, POMGNT2, ZNF852, SLC6A20, ENSG00000288720, ALS2CL, ENSG00000206549, ENSG00000226074, ENSG00000284672, PTH1R, MYL3, ELP6, CSPG5, ZNF589, COL7A1, SLC26A6, IMPDH2, AC137630.3, CCDC71, CIMIP7, AMIGO3, GMPPB, U73169.1,
TUSC2, NPRL2, CYB561D2, ENSG00000272104, LOC101928965, GRM2, DUSP7, NISCH, UQCC5, GLT8D1, SPCS1, NEK4, SFMBT1, ENSG00000280417, RFT1, CACNA2D3, ERC2, SPATA12, ENSG00000174840, AC092418.2, FLNB, PXK, FRMD4B, MITF, PROK2,
LOC105377156, LINC00877, ENSG00000163602, MIR4795, C3orf38, ARL6, CPOX, AC069222.1, TOMM70, LNP1, RPL24, ENSG00000244119, CBLB, ENSG00000288848, ENSG00000242759, DUBR, LINC01990, CD47, LINC01215, PHLDB2, TAGLN3, ZDHHC23, AC128687.2, IGSF11, ARHGAP31,
TIMMDC1, ENSG00000272662, GSK3B, LRRC58, BTNL12P, AC126182.3, FSTL1, WDR5B, ENSG00000242531, WDR5B-DT, SLC49A4, ADCY5, ZNF148, ENSG00000289324, SNX4, AC092902.2, ALDH1L1, ALDH1L1-AS2, ZXDC, CHCHD6, AC112482.2, MCM2, RNU2-37P, RUVBL1-AS1, RAB43,
CNBP, LOC105374101, EFCAB12, MBD4, IFT122, ENSG00000249846, PIK3R4, ATP2C1, ASTE1, NEK11, CPNE4, UBA5, ACAD11, TOPBP1, ENSG00000291042, RYK, EPHB1, PCCB, DZIP1L, ENSG00000286396, DBR1, NME9, CEP70, FAIM, LINC01391,
PXYLP1, RNF7, ENSG00000285558, TFDP2, CHST2, COMMD2, TSC22D2, SIAH2, ENSG00000289005, GPR149, MME, GMPS, SSR3, LINC02029, LINC00881, RNA5SP146, C3orf80, IL12A-AS1, AC026353.1, GPR160, RPL22L1, PLD1, ENSG00000287899, NLGN1, MFN1,
GNB4, RPL29P34, DNAJC19, SOX2-OT, ENSG00000241098, KLHL24, YEATS2, PARL, RPSAP31, ENSG00000283765, ABCF3, ALG3, EEF1AKMT4, EEF1AKMT4-ECE2, PSMD2, CLCN2, POLR2H, ENSG00000283625, MAGEF1, LOC107986163, VPS8, MAP3K13, DNAJB11, TBCCD1, EIF4A2,
AC112907.3, RFC4, LPP, LPP-AS2, GMNC, MB21D2, ENSG00000229155, LINC02048, ENSG00000214145, LSG1, AC233280.1, PCYT1A, FBXO45, WDR53, SENP5, ENSG00000289446, LRCH3, ENSG00000242686, SLC49A3, TMEM175, GAK, DGKQ, CTBP1, CTBP1-DT, FGFR3,
NELFA, MXD4, AL645924.1, RGS12, ADRA2C, ENSG00000237170, MSX1, JAKMIP1, C4orf50, JAKMIP1-DT, WFS1, MRFAP1, LINC02481, MRFAP1L1, SORCS2, GPR78, HMX1, WDR1, CC2D2A, TAPT1, TAPT1-AS1, PCDH7, MTCYBP43, LINC02506, AC098680.2,
UBE2K, LIMCH1, AC105389.1, TMEM33, ENSG00000249771, OCIAD1, SGCB, USP46, USP46-DT, AC104066.4, SCFD2, FIP1L1, ENSG00000282278, EXOC1-AS1, SPMAP2L, ADGRL3, EPHA5, EPHA5-AS1, UBA6, UBA6-DT, AC009570.1, PF4, MTHFD2L, AC093677.2, CDKL2,
BMP2K, BMP2K-DT, ENSG00000284516, ENOPH1, ENSG00000250677, ENSG00000249262, ABCG2, HERC6, PYURF, PIGY, PIGY-DT, GPRIN3, SNCA, SNCA-AS1, TSPAN5, ENSG00000260641, DNAJB14, SLC9B2, PPA2, NPNT, AIMP1, LEF1, RNU6-431P, COL25A1, COL25A1-DT,
CASP6, PLA2G12A, ENSG00000288913, ELOVL6, PITX2, ZGRF1, LARP7, ANK2, UGT8, NDST3, METTL14, METTL14-DT, USP53, ENSG00000178636, GTF2IP12, ENSG00000291203, PDE5A, MAD2L1, ENSG00000250938, PRDM5, EXOSC9, CCNA2, BBS7, BBS7-DT, TRPC3,
AFG2A, NUDT6, AC097462.3, MAML3, RNF150, NOAZFP, TMEM184C, ENSG00000251298, ENSG00000287642, GUCY1B1, PDGFC, ENSG00000250622, PPID, PSME2P3, SPOCK3, CBR4, ENSG00000251445, HPGD, ENSG00000251584, GPM6A, WDR17, SPATA4, SPCS3, SPCS3-AS1, ENSG00000289149,
NEIL3, AGA, ENSG00000177822, AC108142.1, STOX2, AC074194.1, IRF2, IRF2-DT, AC099343.4, ENSG00000271538, ACSL1, CCDC110, ENSG00000249679, PLEKHG4B, SDHA, CCDC127, ENSG00000286001, AHRR, EXOC3, ENSG00000221990, ZDHHC11B, LOC124906471, ZDHHC11, NKD2, ENSG00000287486,
CLPTM1L, ENSG00000286388, ENSG00000188002, SDHAP3, MED10, ENSG00000287031, LOC100419318, CMBL, ENSG00000250106, OTULIN, OTULIN-DT, ZNF622, ENSG00000289112, ENSG00000243538, MYO10, GUSBP1, C5orf22, DROSHA, SUB1, RAI14, RAD1, BRIX1, SKP2, LMBRD2, SLC1A3,
CPLANE1, CPLANE1-AS1, ENSG00000250455, DAB2, ENSG00000289699, PTGER4, ENSG00000289540, PRKAA1, ENSG00000288911, CARD6, NNT, ENSG00000248092, PARP8, ENSG00000289056, ISL1, ISL1-DT, ITGA2-AS1, SNX18, CCNO, CCNO-DT, IL6ST, IL6ST-DT, SETD9, AC008937.1, RAB3C,
ELOVL7, PIK3R1, BDP1, MAP1B, PTCD2, TNPO1, ENSG00000249085, FCHO2, ENSG00000272081, FOXD1, ENC1, NSA2, GFM2, FAM169A, ENSG00000271714, SCAMP1, SCAMP1-AS1, ENSG00000248909, LHFPL2, LOC124901013, ZCCHC9, CKMT2-AS1, AC026726.1, AC010595.1, CCNH,
ENSG00000285190, ENSG00000278905, ST8SIA4, ENSG00000289912, FBXL17, ENSG00000286503, ENSG00000272523, ENSG00000289260, FER, MAN2A1, WDR36, AC008572.1, REEP5, MCC, HSD17B4, LOX, CSNK1G3, ENSG00000288766, ENSG00000249112, AC113398.2, C5orf63, ENSG00000279446, CHSY3, P4HA2, KIF3A,
SHROOM1, ZCCHC10, ENSG00000287054, ENSG00000279691, SAR1B, C5orf24, MACROH2A1, AC026691.1, IL9, ENSG00000164616, AC106791.2, KIF20A, CDC23, DNAJC18, AC008667.3, AC008667.4, PSD2, NRG2, EIF4EBP3, SRA1, VTRNA1-1, ENSG00000292256, VTRNA1-2, GNPDA1, ARHGAP26,
SH3TC2, MIR584, SH3TC2-DT, RNU6-588P, ENSG00000254333, GM2A, SLC36A1, AC011374.2, SAP30L, HAND1, AC026688.2, MIR3141, HAVCR2, CYFIP2, ENSG00000253653, ADAM19, ZBED8, ENSG00000253978, SLIT3, FBXW11, ENSG00000288799, ERGIC1, ATP6V0E1, NKX2-5, MSX2,
CLTB, RAB24, PRELID1, PRR7, ENSG00000246334, TMED9, B4GALT7, RMND5B, CLK4, ZFP2, HMGB3P22, MAPK9, LOC102725231, FOXO1B, AC008443.4, RACK1, GMDS, GMDS-DT, WRNIP1, ENSG00000229282, PRP4K, AL138831.1, CDYL, CDYL-AS1, ENSG00000219993,
EEF1E1, LOC105374910, ENSG00000265818, ELOVL2, ELOVL2-AS1, AL022724.2, RNF182, ENSG00000285639, AL353152.2, ENSG00000234261, 5S_rRNA, GMPR, KIF13A, RNA5SP205, LNC-LBCS, SOX4, TDP2, ACOT13, C6orf62, LINC02828, ENSG00000288851, TRIM38, H3C1, H4C1, H4C2,
H1-4, ENSG00000291338, H3C9P, BTN3A2, BTN2A1, HCG11, ABT1, LINC01012, ZSCAN16, ZSCAN9, SCAND3, SCAND3-AS1, LINC01623, ENSG00000224157, C6orf136, RN7SL353P, HCG20, DDR1, ENSG00000275906, MICB, MICB-DT, ENSG00000204422, ENSG00000255552, VWA7, LSM2,
ENSG00000289637, SNORD52, NEU1, EHMT2, ZBTB12, FKBPL, PBX2, AL645941.1, HSD17B8, MIR219A1, RING1, ENSG00000288751, SYNGAP1, BAK1, ITPR3, GRM4, HMGA1, ENSG00000288879, RPS10, RPS10-NUDT3, ATP6V1FP1, CLPSL2, KCTD20, PXT1, CPNE5,
TBC1D22B, TMEM217, TMEM217B, RNF8, CMTR1, MDGA1, RNVU1-33, LOC124901525, BTBD9, C6orf132, TRERF1, PEX39, KLHDC3, MEA1, MRPL2, KLC4, LOC124900224, LINC03040, TMEM63B, MRPL14, MYMX, CDC5L, RCAN2, RCAN2-DT, CYP39A1,
SLC25A27, ENSG00000164393, TRAM2, TRAM2-AS1, TMEM14A, GSTA3, ENSG00000146147, SACK1B, BAG2, ENSG00000226803, KHDC1, KHDC1-AS1, ENSG00000243501, CD109, CD109-AS1, HMGN3, SH3BGRL2, ELOVL4, LOC124901351, ME1, SNHG5, ENSG00000111850, RRAGD, ANKRD6, BACH2,
ENSG00000260271, MMS22L, MIR2113HG, FAXC, COQ3, CCNC, ASCC3, ENSG00000260000, POPDC1, POPDC1-AS1, PREP, ENSG00000286084, CRYBG1, AL356859.1, BEND3, SOBP, OSTM1, FOXO3, ARMC2, SMPD2, PPIL6, FIG4, AK9, SLC16A10, LAMA4,
LINC02880, HS3ST5, VGLL2, ENSG00000287253, DCBLD1, NUS1, ENSG00000289372, SLC35F1, RNU6-194P, GJA1, ENSG00000289871, RNF217, TPD52L1, TRMT11, CENPW, ECHDC1, AKAP7, SLC18B1, EYA4, AHI1, AHI1-DT, MAP7, PEX7, TXLNB, ENSG00000234147,
LTV1, STX11, STXBP5, STXBP5-AS1, SASH1, GINM1, LRP11, RAET1E-AS1, RAET1L, PLEKHG1, AL355297.3, TMEM242, ENSG00000271040, ZDHHC14, LOC124901447, LPAL2, C6orf118, ENSG00000112541, SFT2D1, LOC100289495, MIR3939, AL009176.1, LOC102724511, LOC105378153, LINC03014,
LINC03015, FAM20C, SUN1, AC073957.1, GPER1, UNCX, MICALL2, ENSG00000225981, MAFK, TTYH3, FOXK1, RBAKDN, ENSG00000188365, AC093620.1, ENSG00000273084, LINC02983, FBXL18, ZDHHC4, INTS15, LOC124901582, NXPH1, COXFA4, AC007029.1, POLR1F, ITGB8-AS1,
TOMM7, TRA2A, PALS2, GSDME, ENSG00000234406, LINC02981, ENSG00000274396, ENSG00000274864, ENSG00000276771, ENSG00000277694, HOXA7, HOXA10-AS, HOXA11, HOXA11-AS, ENSG00000273961, ENSG00000276496, ENSG00000278334, ENSG00000278592, ENSG00000234336, JAZF1, GARS1, ENSG00000196295, ENSG00000237004, RP9, BMPER,
DPY19L1, ENSG00000287249, TBX20, ENSG00000289335, YAE1-DT, YAE1, ENSG00000188185, C7orf25, PSMA2, MRPL32, ENSG00000256646, LOC124901619, STK17A, NUDCD3, TMED4, AC004938.2, PURB, AC004854.2, LINC03211, TNS3, GRB10, COBL, EGFR, VOPP1, ENSG00000223475,
NIPSNAP2, SUMF2, ENSG00000282381, STX1A, CLDN4, AC099398.1, GTF2IRD1, CCL26, TMEM120A, STYXL1, MDH2, LINC03009, STEAP1, CFAP69, ENSG00000289836, CDK14, AC002456.1, MTERF1, LOC112267986, LRRD1, PEX1, RBM48, GNG11, SGCE, PEG10,
PPP1R9A, LMTK2, ZBED8L, LAMTOR4, ENSG00000288976, STAG3, GPC2, TSC22D4, ACTL6B, LNCPRESS1, IFT22, CUX1, ENSG00000290830, NAPEPLD, ORC5, PUS7, ATXN7L1, NRCAM, ENSG00000004866, ST7-OT4, ST7-AS1, ENSG00000273571, ENSG00000273596, ENSG00000288635, CPED1,
GRM8, ZNF800, ARF5, PRRT4, KCP, SMO, MIR183, ENSG00000290319, CEP41, COPG2, AC234644.2, LOC100506937, AGBL3, UBN2, ADCK2, GSTK1, AC073314.1, ZNF746, KRABD3, ZNF467, LRRC61, ENSG00000188707, ACTR3C, KCNH2, AC010973.2,
CRYGN, ENSG00000290095, LOC105375594, MNX1-AS2, UBE3C, PTPRN2, AC004863.1, ZNF596, ENSG00000223508, AC004908.2, ENSG00000288985, ENSG00000289473, XKR6, CTSB, TUSC3, PDGFRL, PCM1, PSD3, INTS10, GFRA2, XPO7, NUDT18, PDLIM2, ENSG00000248235, C8orf58,
CHMP7, SLC25A37, AC107373.3, BNIP3L, SDAD1P1, PNMA2, ESCO2, RNU6-1276P, FBXO16, RBPMS, RBPMS-AS1, UBXN8, WRN, PURG, POFUT3, AC124067.4, ENSG00000248585, DDHD2, AC084024.4, AC069120.1, TACC1, GOLGA7, ENSG00000289514, ENSG00000271938, VDAC3,
SLC20A2, SMIM19, RB1CC1, ENSG00000288818, ENSG00000244159, LYPLA1, XKR4, RPS20, SNORD54, ENSG00000253603, BPNT2, YTHDF3, ENSG00000270673, ARMC1, PDE7A, ENSG00000272192, C8orf34, C8orf34-AS1, SULF1, NCOA2, EYA1, TERF1, RDH10, RPL7, CRISPLD1,
HNF4G, PEX2, ENSG00000288756, LOC101927040, AC009812.1, IMPA1, CA13, ENSG00000258256, LOC124906712, NECAB1, C8orf88, OTUD6B, OTUD6B-AS1, TMEM67, CDH17, RAD54B, TP53INP1, SNORA72, ENSG00000245970, VPS13B, VPS13B-DT, SPAG1, RIMS2, ENSG00000253477, ENSG00000285982,
TMEM74, EIF3H, MED30, DSCC1, MTBP, MRPL13, HAS2-AS1, C8orf76, FBXO32, FAM91A1, TYW2, MTSS1, ASAP1, PTCSC1, TRAPPC9, PTP4A3, ENSG00000289411, THEM6, LNCOC1, LYNX1, LYNX1-SLURP2, LY6E, ENSG00000247317, GPIHBP1, GLI4,
GSDMD, ENSG00000255050, ZNF623, IQANK1, MIR4664, NRBP2, EPPK1, EXOSC4, AC109322.1, ENSG00000290230, WDR97, SLC39A4, ARHGAP39, ZNF16, VLDLR, VLDLR-AS1, PUM3, ENSG00000289552, CDC37L1, CDC37L1-DT, PLGRKT, ERMP1, UHRF2, LINC02851, KDM4C,
BNC2, SH3GL2, HAUS6, RPS6, DMRTA1, CAAP1, IFT74-AS1, MOB3B, ENSG00000285103, ACO1, RIGI, TOPORS, ENSG00000288684, ANKRD18B, AL356489.1, UBE2R2-AS1, DCAF12, UBAP1, SPAG8, FBXO10, TOMM5, ENSG00000256966, FRMPD1, DCAF10, SHB,
ENSG00000255872, PGM5P2, PABIR1, TJP2, CFAP95, CFAP95-DT, SMC5, ENSG00000268364, ENSG00000289159, LINC01504, C9orf40, ENSG00000203321, PCSK5, ENSG00000277320, RASEF, AL499602.1, FRMD3, KIF27, SLC28A3, AL161447.2, GAS1, GAS1RR, MIR4289, SECISBP2, SEMA4D,
SYK, NFIL3, CENPP, NOL8, SUSD3, FAM120A, FAM120AOS, ZNF169, LINC02603, AL133477.2, AL590705.1, ENSG00000254483, SUGT1P4-STRA6LP, TDRD7, AL512590.3, NANS, TBC1D2, TGFBR1, BAAT, NIPSNAP3B, AL359182.1, ECPAS, UGCG, SUSD1, ENSG00000225513,
PTBP3, KIAA1958, ENSG00000230185, SLC31A2, BSPRY, HDHD3, RGS3, MEGF9, AL357936.1, RBM18, MRRF, AC006450.1, PSMB7, HSPA5, HSPA5-DT, PBX3, AL161908.2, ZNF79, AL360268.2, CIZ1, URM1, CERCAM, GLE1, ENDOG, SPOUT1,
MIGA2, IER5L, LINC01503, UBE2V1P4, ENSG00000289933, EXOSC2, FIBCD1, FAM78A, AL157938.4, AL160271.2, SURF4, STKLD1, REXO4, SLC2A6, WDR5, ENSG00000273249, RNU6ATAC, PPP1R26, MRPS2, PIERCE1, LOC101928525, UBAC1, QSOX2, CR392000.2, GPSM1,
CARD9, ENSG00000289701, INPP5E, LCN8, RABL6, MAMDC4, FBXW5, C8G, PTGDS, ENSG00000284341, UAP1L1, GRIN1, NRARP, PNPLA7, DPH7, ARRDC1, ENSG00000283411, EHMT1, ARRDC1-AS1, CACNA1B, IL3RA, AKAP17A, PIGA, PIR, ENSG00000289237,
ENSG00000223498, SCML2, BCLAF3, RPS6KA3, MBTPS2, ENSG00000219186, ATP6AP2, CASK, ENSG00000231566, KRABD4, RP2, JADE3, UBA1, ARAF, ENSG00000289890, TIMP1, ZNF81, EBP, ENSG00000286268, RBM3, AC115618.1, CCDC120, PRICKLE3, SYP, NUDT10,
AL591212.1, KDM5C, IQSEC2, PHF8, FAM120C, ENSG00000288739, KLF8, UBQLN2, SPIN3, ZXDB, OPHN1, YIPF6, ENSG00000289038, STARD8, EFNB1, IGBP1, LOC105373244, SNX12, OGT, RTL5, CITED1, XIST, ENSG00000278039, SLC16A2, MAGT1,
BRWD3, LOC124905202, CHM, DIAPH2, ARMCX5-GPRASP2, BEX3, MORF4L2, ENSG00000231154, ENSG00000288597, TMSB15B, ENSG00000231728, DNAAF6, NUP62CL, PRPS1, DANT2, ZCCHC12, SLC25A43, SLC25A5, SLC25A5-AS1, NKRF, ENSG00000289864, MIR766, RPL39, LOC107985694, NKAP,
TMEM255A, ZDHHC9, AIFM1, AL139234.1, ENSG00000274775, ENSG00000290740, ARHGAP36, LINC01201, GPC3-AS1, CCDC160, MOSPD1, MAP7D3, ARHGEF6, RBMX, LDOC1, SPANXA2-OT1, EOLA1, MAGEA11, RENBP, TEX28, AC245140.3, DNASE1L1, TAFAZZIN, FAM50A, PLXNA3,
DKC1, FAM41C, ENSG00000272438, AL645608.2, TNFRSF18, TNFRSF4, SDF4, B3GALT6, MIR6726, AURKAIP1, TMEM278, ENSG00000274481, MMP23B, CDK11A, ENSG00000227775, NADK, FAAP20, LOC124903824, AL139246.4, HES5, AL139246.5, TNFRSF14, ENSG00000238164, TTC34, PRDM16,
ENSG00000227589, GFOD3P, SMIM1, NOL9, TAS1R1, AL359881.3, TNFRSF9, ENSG00000238290, SLC45A1, RNU6-304P, SLC2A7, TMEM201, DFFA, ENSG00000272078, HSPE1P24, CIROZ, MASP2, DISP3, RNU5E-1, AL021155.5, LRRC38, LOC107984918, CELA2A, AGMAT, SLC25A34,
ENSG00000237938, SPEN, SPEN-AS1, HSPB7, FAM131C, AL451042.1, SPATA21, CROCCP3, LINC01783, RNU1-6P, ENSG00000186301, CROCCP2, ENSG00000286898, PADI2, ALDH4A1, TMCO4, CAMK2N1, ENSG00000289402, CDA, HSPG2, WNT4, ENSG00000285873, EPHA8, RNU6-135P, HTR1D,
LINC02800, RPL26P8, RUNX3, MAN1C1, SELENON, C1orf232, CRYBG2, AL512408.1, ZDHHC18, SFN, GPN2, TRNP1, LOC105376892, THEMIS2, ATP5IF1, ENSG00000290123, ENSG00000229820, ENSG00000279443, MATN1, MIR4420, SDC3, TINAGL1, ENSG00000229167, ADGRB2, MTMR9LP,
AL031602.2, ENSG00000278997, AL513327.1, GJB5, SFPQ, AGO4, COL8A2, UBE2V2P4, MEAF6, GNL2, AL513220.1, CDCA8, EPHA10, MANEAL, BMP8A, HPCAL4, BMP8B, LOC101929536, MFSD2A, ZFP69, RIMS3, NFYC, ENSG00000272145, CITED4, AC119677.1,
SCMH1, SCMH1-DT, AC093151.8, ENSG00000287587, FOXJ3, P3H1, C1orf50, ENSG00000283580, ZNF691, ZNF691-DT, CFAP144, TMEM125, HYI, HYI-AS1, OOSP1P1, KIF2C, RPS15AP11, ZSWIM5, KLHL27, POMGNT1, LURAP1, ENSG00000291138, TMEM275, MOB3C, ENSG00000225762,
LINC01738, TTC39A, ENSG00000227742, RAB3B, TXNDC12, ZFYVE9, PDCL3P6, ENSG00000213735, ENSG00000237663, ORC1, PRPF38A, AL445183.1, TCEANC2, AL357673.2, AL035415.1, ENSG00000237453, ENSG00000225475, AL162400.1, PDE4B, DEPDC1, DEPDC1-AS1, ANKRD13C, ANKRD13C-DT, LINC03102, NEGR1,
CRYZ, TYW3, RABGGTB, MIGA1, RNA5SP21, ENSG00000233008, COL24A1, ODF2L, LRRC8B, AL596214.1, ZNF326, ENSG00000228175, ARHGAP29-AS1, SLC44A3-AS1, TLCD4, TLCD4-RWDD3, RWDD3, RWDD3-DT, ENSG00000280040, SLC30A7, LOC124900440, AKNAD1, PSMA5, AMIGO1, GSTM2,
CSF1, SLC6A17, CEPT1, DRAM2, CTTNBP2NL, PHTF1, BCL2L15, OLFML3, SIKE1, NGF, ATP1A1-AS1, CD58, SPAG17, LOC105378930, AC244453.2, RNVU1-23, AC239800.2, ENSG00000233586, AC246785.3, ENSG00000290121, LINC01145, RNVU1-31, NUDT17, RNVU1-6, ENSG00000233396,
AC239799.2, NOTCH2NLA, LOC124904613, ENSG00000291242, BCL9, RNVU1-1, RNVU1-27, NBPF9, RNU2-17P, CA14, AC242988.1, PRPF3, FALEC, MCL1, LOC107985203, CTXND2, GABPB2, PIP5K1A, PI4KB, AL391069.3, RFX5, RFX5-AS1, AL391335.1, RORC, S100A3,
S100A14, NPR1, SLC27A3, RAB13, ENSG00000285641, RPS27, EFNA3, GBA1LP, ASH1L-AS1, ENSG00000271267, AL353807.2, BCAN, ENSG00000272068, BCAN-AS2, AL590666.1, AIM2, LINC01133, DCAF8, KLHDC9, UFC1, RNU6-481P, FCRLB, DDR2, HSD17B7, PBX1,
AL356441.1, LINC01363, CREG1, LOC101928596, ENSG00000285622, FIRRM, METTL18, GORAB, GORAB-AS1, DNM3, ENSG00000270084, LINC02803, ENSG00000227141, TOR1AIP1, AL353708.3, QSOX1, KIAA1614, CACNA1E, LINC01686, ENSG00000285847, ENSG00000286378, PLA2G4A, BRINP3, BRINP3-DT, DENND1B,
RNU6-570P, ZNF281, INAVA, AC096677.2, ENSG00000223396, TMEM183A, ENSG00000224671, BTG2-DT, PRELP, ENSG00000225063, SLC45A3, RUMY1, SRGAP2, RASSF5, C1orf116, CR1L, CD46P1, ENSG00000203709, AC092810.3, G0S2, UTP25, SERTAD4, HHAT, NTRAS, AL590648.2,
ENSG00000282718, VASH2, GPATCH2, SPATA17, ENSG00000286775, BPNT1, HHIPL2, DISP1, SUSD4, FBXO28, LOC101927164, ENSG00000289962, RPL34P7, MIXL1, ITPKB, OBSCN, TRIM17, RNA5S6, COG2, ENSG00000287450, RN7SL299P, AL360006.1, TARBP1, TOMM20, SNORA14B,
GREM2, RGS7, LOC124904601, AL359764.2, FH, OPN3, CHML, AL133390.1, ZMYND11, DIP2C, KLF6, ENSG00000288755, IL15RA, ENSG00000289920, SEC61A2, CAMK1D, ENSG00000289395, ENSG00000227175, ENSG00000235410, FRMD4A, CDNF, HSPA14, MSANTD7, FAM171A1, ITGA8,
RN7SKP37, COMMD3, COMMD3-BMI1, GPR158-AS1, MYO3A, RAB18, BAMBI, JCAD, MTPAP, ZEB1, RPL37P18, MIR4683, ENSG00000287528, FZD8, ENSG00000288893, ZNF37A, ENSG00000283930, BMS1, CSGALNACT2, CSGALNACT2-DT, RASGEF1A, ZNF32, ZNF22-AS1, ZNF22, ALOX5,
ZFAND4, BMS1P1, BICC1, SLC16A9, LINC00845, ZNF365, ENSG00000285837, LOC283045, LINC02671, ATOH7, DNA2, ENSG00000213025, CCAR1, DDX50, NEUROG3, LOC101929021, PCBD1, AC073176.2, CAMK2G, ENSG00000279814, GHITM, ENSG00000278333, WAPL, WAPL-DT, AL157893.2,
NUTM2A-AS1, LINC00863, RNLS, ENSG00000289952, STAMBPL1, FAS, ACTA2, ENSG00000275693, IFIT1B, LGI1, CC2D2B, OPALIN, SLIT1, PGAM1, PI4K2A, MARVELD1, SFRP5, NKX2-3, SCD, ENSG00000231188, LINC02681, AL133387.2, POLL, DPCD, PSD,
INA, PCGF6, LINC02620, XPNPEP1, RBM20, ENSG00000289954, ADRB1, RNU6-709P, AFAP1L2, FHIP2A, SPMIP5, HSPA12A-AS1, VAX1, ENSG00000271343, ENSG00000228485, ATE1, ENSG00000226864, FAM24B, C10orf88B, HMX3, BUB3, FAM53B, EEF1AKMT2, ENSG00000258539, AL731577.2,
ENSG00000289280, MIR4296, AL157888.1, RPS27P18, FANK1, EBF3, FP565171.1, JAKMIP3, ENSG00000232903, LINC01168, ENSG00000256925, ADAM8, PRAP1, AL360181.4, CYP2E1, PKP3, HRAS, LRRC56, CDHR5, DRD4, TALDO1, PNPLA2, CHID1, AP2A2, LINC02688,
CTSD, AC068580.1, ENSG00000250644, AC132217.2, TSPAN32, C11orf21, LOC105376520, COX6CP18, SLC67A1-AS, MIR4687, TRIM21, ENSG00000291144, CAVIN3, LOC101927825, MRPL17, TUB, DENND2B, AKIP1, AP006259.1, AMPD3, LOC124902629, ENSG00000289919, GALNT18-AS1, ENSG00000255400, MIR6124,
BMAL1, ENSG00000290083, PTH, ENSG00000254791, COPB1, CALCP, PLEKHA7, RPS13, PIK3C2A, ABCC8, ENSG00000287898, MYOD1, HTATIP2, ENSG00000171714, LGR4-AS1, ELP4, IMMP1L, WT1-AS, WT1, ENSG00000273677, ENSG00000278822, ENSG00000284969, LMO2, SLC1A2, SLC1A2-AS2,
LDLRAD3, TSPAN18, MIR3160-1, MIR3160-2, PTPMT1, UBE2L6, LINC02739, PRPF19, ENSG00000257052, SLC15A3, RNU6-933P, TMEM138, CYB561A3, DAGLA, SCGB1D2, ASRGL1, AP003306.2, AP003064.2, AP001363.1, UBXN1, GNG3, POLR2G, TEX54, RNU2-2, NAA40,
FERMT3, TRPT1, NUDT22, NRXN2-AS1, ENSG00000289058, MIR194-2HG, NAALADL1, POLA2, ENSG00000285816, FRMD8, ENSG00000278144, ENSG00000278217, MASCRNA, TALAM1, RNASEH2C, AP5B1, OVOL1, SART1, PACS1, ENSG00000254855, B4GAT1, B4GAT1-DT, RBM4, GRK2, CLCF1,
ENSG00000256514, AP003419.3, PPP1CA, NDUFS8, GLTC1, MIR6753, GAL, MYEOV, ALG1L9P, IL18BP, PDE2A-AS1, ENSG00000256007, MIR4692, ENSG00000199975, PAAF1, COA4, ENSG00000256098, RNF169, ENSG00000255326, MOGAT2, LRRC32-AS1, AP001189.3, MYO7A, CLNS1A, TENM4,
FAM181B, HIKESHI, PRSS23, CHORDC1, ENSG00000280367, SMCO4, SRSF8, ENDOD1, SESN3, MAML2, BIRC2, ENSG00000288833, ALKBH8, DDX10, ENSG00000290078, ARHGAP20, PPP2R1B, ZW10, USP28, ENSG00000289230, REXO2, APOC3, ENSG00000235910, APOA1, FXYD2,
IFT46, ARCN1, UPK2, LOC107984399, TLCD5, GRIK4, SORL1, SORL1-AS1, UBASH3B, LOC124900305, VWA5A, FYRD1, ENSG00000255045, ESAM, MSANTD2, MSANTD2-AS1, HYLS1, AP000821.1, DCPS, TIRAP-AS1, NFRKB, SNX19, AP000911.1, VPS26B, NCAPD3,
ENSG00000289399, AP001999.3, LINC02684, AC026369.2, SLC6A12-AS1, SLC6A13, NINJ2, NINJ2-AS1, WNT5B, ENSG00000289832, ENSG00000151067, NRIP2, TULP3, ENSG00000236908, CRACR2A, ENSG00000283138, CCND2-AS1, ENSG00000290063, AKAP3, NDUFA9, ENSG00000255639, TAPBPL, CD27-AS1, ENSG00000269968, LPAR5,
P3H3, CDCA3, ENSG00000214826, LOC374443, ENSG00000255958, KLRK1, YBX3, PRB4, AC008115.1, RPL37AP9, ATF7IP, ENSG00000244573, ENSG00000290040, PLBD1-AS1, DERA, ENSG00000256879, SOX5, BCAT1, ENSG00000255921, LMNTD1, BHLHE41, AC022509.4, TM7SF3, MED21, AC087257.1,
KLHL42, MANSC4, AC009511.2, TMTC1, ENSG00000256984, LINC02387, AC068792.1, DENND5B-AS1, YARS2, AC087588.3, LRRK2, LINC01779, AMIGO2, PCED1B, COL2A1, WNT1, DDN, DDN-AS1, PRPH, SPATS2, KCNH3, AC020612.4, FAIM2, AQP6, ASIC1,
FAM186A, DIP2B, GALNT6, ENSG00000241146, KRT18, TNS2, ENSG00000257808, ITGB7, PFDN5, ENSG00000288663, LINC03233, HOXC-AS2, HOXC4, HOXC5, LINC03234, LOC100240735, FLJ12825, ENSG00000250432, AC023794.5, ENSG00000289154, PDE1B, NEUROD4, ITGA7, GDF11, RPS26,
AC034102.3, NABP2, PAN2, SNORD59A, HSD17B6, PRIM1, AC026120.3, DTX3, TSFM, LINC03235, ENSG00000258316, MON2, ENSG00000279444, RPL21P18, GRIP1, SAXO6, CPM, MIR3913-1, MIR3913-2, LGR5, ENSG00000236333, ATXN7L3B, AC025257.1, GLIPR1L2, LRRIQ1,
TSPAN19, ENSG00000257345, ENSG00000257512, NUDT4, ENSG00000257252, MRPL42, CRADD, TMCC3, ENSG00000289476, METAP2, SNRPF, SNRPF-DT, CFAP54, BLTP3B-DT, GAS2L3, ARL1, GNPTAB, NOPCHAP1, ABTB3, ENSG00000257951, ISCU, SELPLG, SSH1, AC007637.1, FOXN4,
TRPV4, MIR4497, TCHP, ARPC3, CUX2, AC073575.2, TRAFD1, RPL6, RASAL1, AC079384.2, AC125603.3, FBXO21, KSR2, LOC105370024, RNU4-1, RNU4-2, PLA2G1B, TRIAP1, GATC, SRSF9, POP5, C12orf43, ENSG00000279001, P2RX7, SETD1B,
LINC01089, AC069503.3, LINC02985, ENSG00000257097, BRI3BP, AACS, LINC00939, LINC02826, GLT1D1, FZD10, FZD10-AS1, ENSG00000279650, ENSG00000256151, AC073578.2, MMP17, ULK1, NOC4L, DDX51, ENSG00000256943, AC148477.10, AC079031.1, ENSG00000280287, MIR6763, AC131212.1, PGAM5,
ENSG00000238132, IL17D, AL161772.1, XPO4, SKA3, MRPL57, FGF9, ENSG00000289860, ENSG00000273167, MTMR6, RNF6, AL138966.2, AL160035.1, GTF3A, ENSG00000247381, FLT3, B3GLCT, N4BP2L2, STARD13-AS, STARD13, NBEA, SERTM1, ENSG00000215486, RFXAP, TRPC4,
ENSG00000287477, ENSG00000230710, ENSG00000288542, FOXO1, SLC25A15, SUGT1P3, ELF1, TSC22D1, ENSG00000225727, NUFIP1, GPALPP1, RNU2-6P, CDADC1, ENSG00000288743, ARL11, RNU7-88P, TDRD3, PCDH20, RNU6-66P, LINC00393, ENSG00000225530, GPC5, LOC105370315, RNY4P27, DZIP1,
HS6ST3, DOCK9, RN7SKP9, GGACT, ENSG00000289594, TEX30, COL4A2, COL4A1, PRECSIT, ENSG00000290808, ENSG00000225870, ATP11A, ENSG00000274922, GAS6-DT, TTC5, AL356019.1, ENSG00000259060, ARHGEF40, ENSG00000256350, TRAJ57, TRAJ56, ENSG00000259003, ENSG00000259054, SLC7A7, MMP14

Transcription factor: KLF5 (KLF transcription factor 5)
